Compound: TRILOSTANE
Species: Homo sapiens
Database: Probes & Drugs

Targets (4):
- ESR1 (estrogen receptor 1): allosteric modulator
- ESR2 (estrogen receptor 2): allosteric modulator
- HSD3B1 (hydroxy-delta-5-steroid dehydrogenase, 3 beta- and steroid delta-isomerase 1): inhibitor
- HSD3B2 (hydroxy-delta-5-steroid dehydrogenase, 3 beta- and steroid delta-isomerase 2): inhibitor; drug target
